Set: MP:0009363 abnormal secondary ovarian follicle morphology
Species: Mus musculus
Database: Enrichr library MGI Mammalian Phenotype 2017
Set type: genes associated with a phenotype

Genes (12):
- Esr1 (estrogen receptor 1 (alpha))
- Fmr1 (fragile X messenger ribonucleoprotein 1)
- Fst (follistatin)
- Gnrhr (gonadotropin releasing hormone receptor)
- Nobox (NOBOX oogenesis homeobox)
- Npc1 (NPC intracellular cholesterol transporter 1)
- Ntrk2 (neurotrophic tyrosine kinase, receptor, type 2)
- Ptpn6 (protein tyrosine phosphatase, non-receptor type 6)
- Tbpl2 (TATA box binding protein like 2)
- Ubb (ubiquitin B)
- Zp2 (zona pellucida glycoprotein 2)
- Zp3 (zona pellucida glycoprotein 3)
